Organism: Mus musculus (genes given as human orthologs)
Source: Harmonizome dataset MPO Gene-Phenotype Associations
Set type: phenotype
Association: gene-phenotype associations from phenotyping studies of knockout mice
Measurement: association by various assays depending on phenotype

Genes (7):
CSNK2A1, DYRK1A, ERF, HSD17B7, ITGB1, PAK1IP1, ZNF423

Gene set: decreased hindbrain size
size reduction or truncation of the part of the brain developed from the posterior of the three primary brain vesicles of the embryonic neural tube from which the metencephalon and myelencephalon are derived (Mammalian Phenotype Ontology, MP_0012263)
Link: http://www.informatics.jax.org/searches/Phat.cgi?id=MP:0012263
